Organism: Mus musculus
Source: MSigDB 2026.2.Mm, Mammalian Phenotype Ontology

Members (121):
- Kdf1 (keratinocyte differentiation factor 1)
- Acd (adrenocortical dysplasia)
- Prkra (protein kinase, interferon inducible double stranded RNA dependent activator)
- Foxp3 (forkhead box P3)
- Gt(ROSA)26Sor (gene trap ROSA 26, Philippe Soriano)
- Rpl27a (ribosomal protein L27A)
- Hhat (hedgehog acyltransferase)
- Irf6 (interferon regulatory factor 6)
- Rps19 (ribosomal protein S19)
- Ache (acetylcholinesterase)
- Edn1 (endothelin 1)
- Tcf15 (transcription factor 15)
- Msx2 (msh homeobox 2)
- Hps6 (HPS6, biogenesis of lysosomal organelles complex 2 subunit 3)
- Cdo1 (cysteine dioxygenase 1, cytosolic)
- Edaradd (EDAR associated via death domain)
- Lmna (lamin A)
- Sfn (stratifin)
- Morc2a (microrchidia 2A)
- Fgfr1 (fibroblast growth factor receptor 1)
- Eif3c (eukaryotic translation initiation factor 3, subunit C)
- Tcof1 (treacle ribosome biogenesis factor 1)
- Bmp5 (bone morphogenetic protein 5)
- Edil3 (EGF-like repeats and discoidin I-like domains 3)
- Nf1 (neurofibromin 1)
- Htt (huntingtin)
- Plau (plasminogen activator, urokinase)
- Pstpip2 (proline-serine-threonine phosphatase-interacting protein 2)
- Tbx15 (T-box 15)
- Ap3b1 (adaptor-related protein complex 3, beta 1 subunit)
- Lrp6 (low density lipoprotein receptor-related protein 6)
- Arb2a (ARB2 cotranscriptional regulator A)
- Gnas (GNAS complex locus)
- Hoxa1 (homeobox A1)
- Kmt2a (lysine (K)-specific methyltransferase 2A)
- Chrd (chordin)
- Fat4 (FAT atypical cadherin 4)
- Hoxa2 (homeobox A2)
- Cbl (Cbl proto-oncogene)
- Dscam (DS cell adhesion molecule)
- Pbx1 (pre B cell leukemia homeobox 1)
- Fgf10 (fibroblast growth factor 10)
- Wnt5a (WNT family member 5A)
- Gsc (goosecoid homeobox)
- Slc24a5 (solute carrier family 24, member 5)
- Pgap1 (post-GPI attachment to proteins 1)
- Foxh1 (forkhead box H1)
- Hmga2 (high mobility group AT-hook 2)
- Abca12 (ATP-binding cassette, sub-family A member 12)
- Twsg1 (twisted gastrulation BMP signaling modulator 1)
- Egfr (epidermal growth factor receptor)
- Pax8 (paired box 8)
- Ednra (endothelin receptor type A)
- Tshz1 (teashirt zinc finger family member 1)
- Mc1r (melanocortin 1 receptor)
- Kat6b (K(lysine) acetyltransferase 6B)
- Crkl (Crk like proto-oncogene, adaptor protein)
- Jak1 (Janus kinase 1)
- Tbx1 (T-box 1)
- Idua (iduronidase, alpha-L)
- Kif1b (kinesin family member 1B)
- Hps5 (HPS5, biogenesis of lysosomal organelles complex 2 subunit 2)
- Gas1 (growth arrest specific 1)
- Ncoa3 (nuclear receptor coactivator 3)
- H13 (histocompatibility 13)
- Bloc1s3 (biogenesis of lysosomal organelles complex-1, subunit 3)
- Cdh23 (cadherin related 23 (otocadherin))
- Foxp2 (forkhead box P2)
- Mitf (melanogenesis associated transcription factor)
- Col4a2 (collagen, type IV, alpha 2)
- Twist2 (twist basic helix-loop-helix transcription factor 2)
- Kitl (kit ligand)
- Lama5 (laminin, alpha 5)
- Ctsl (cathepsin L)
- Enpp1 (ectonucleotide pyrophosphatase/phosphodiesterase 1)
- Dlx5 (distal-less homeobox 5)
- Hps1 (HPS1, biogenesis of lysosomal organelles complex 3 subunit 1)
- Pax6 (paired box 6)
- Chuk (conserved helix-loop-helix ubiquitous kinase)
- 4930453N24Rik (RIKEN cDNA 4930453N24 gene)
- Eya1 (EYA transcriptional coactivator and phosphatase 1)
- Gli3 (GLI-Kruppel family member GLI3)
- Lrba (LPS-responsive beige-like anchor)
- Col1a1 (collagen, type I, alpha 1)
- Chd7 (chromodomain helicase DNA binding protein 7)
- Krt10 (keratin 10)
- Ndst1 (N-deacetylase/N-sulfotransferase (heparan glucosaminyl) 1)
- Prrx1 (paired related homeobox 1)
- Tyr (tyrosinase)
- Tfap2a (transcription factor AP-2, alpha)
- Tyrp1 (tyrosinase-related protein 1)
- Flg (filaggrin)
- Zic3 (zinc finger protein of the cerebellum 3)
- Hps4 (HPS4, biogenesis of lysosomal organelles complex 3 subunit 2)
- Fbxo11 (F-box protein 11)
- Rps20 (ribosomal protein S20)
- Isl1 (ISL1 transcription factor, LIM/homeodomain)
- Foxi3 (forkhead box I3)
- Ece1 (endothelin converting enzyme 1)
- Hmx1 (H6 homeobox 1)
- Oca2 (oculocutaneous albinism II)
- Psph (phosphoserine phosphatase)
- Frem2 (Fras1 related extracellular matrix protein 2)
- Lyst (lysosomal trafficking regulator)
- Gnaq (guanine nucleotide binding protein, alpha q polypeptide)
- Gsdma3 (gasdermin A3)
- Mmp14 (matrix metallopeptidase 14 (membrane-inserted))
- Gna11 (guanine nucleotide binding protein, alpha 11)
- Lamc2 (laminin, gamma 2)
- Kit (Kit proto-oncogene receptor tyrosine kinase)
- Kras (Kras proto-oncogene, GTPase)
- Polh (polymerase (DNA directed), eta (RAD 30 related))
- Myo5a (myosin VA)
- Hic1 (hypermethylated in cancer 1)
- Krt2 (keratin 2)
- Ddr1 (discoidin domain receptor family, member 1)
- Cisd2 (CDGSH iron sulfur domain 2)
- Vps25 (vacuolar protein sorting 25)
- Bcl2 (B cell leukemia/lymphoma 2)
- Sptbn1 (spectrin beta, non-erythrocytic 1)
- Hoxa5 (homeobox A5)

Gene list: MP_ABNORMAL_OUTER_EAR_MORPHOLOGY
any structural anomaly of any components of the auricles or external acoustic meatus
Exact source: MP:0002177
